Achromatopsia 1
Homo sapiens, DisGeNET, all sources

UMLS: C0302129
Class: Disease or Syndrome

Score 0.1 to 0.3 (2):
- CNGA3 (cyclic nucleotide gated channel subunit alpha 3)
- CNGB3 (cyclic nucleotide gated channel subunit beta 3)

Score below 0.1, mostly text-mined (18):
GNAT2, PDE6C, ATF6, CNTF, PDE6H, PLXNA2, STS, CACNA1F, PAX6, RHO, NR2E3, NOC2L, CNNM4, CC2D2A, NYX, COASY, FRMD7, POC1B
